decreased retinal ganglion cell number
Mus musculus (genes given as human orthologs), Harmonizome dataset MPO Gene-Phenotype Associations

reduced number of ganglion neurons located in the innermost nuclear layer of the retina of that receive visual information from photoreceptors via various intermediate cells such as bipolar cells, amacrine cells, and horizontal cells; axons from these cells form the optic nerve and connect mainly to the lateral geniculate nucleus (LGN) and to the suprachiasmatic nucleus in the brain (Mammalian Phenotype Ontology, MP_0006309)

Link: http://www.informatics.jax.org/searches/Phat.cgi?id=MP:0006309
Set type: phenotype
Association: gene-phenotype associations from phenotyping studies of knockout mice
Measurement: association by various assays depending on phenotype

Genes (22):
- ADRB2 (adrenoceptor beta 2)
- ATOH7 (atonal bHLH transcription factor 7)
- BARHL2 (BarH like homeobox 2)
- BCAR3 (BCAR3 adaptor protein, NSP family member)
- E2F1 (E2F transcription factor 1)
- FASLG (Fas ligand)
- GUCY1A1 (guanylate cyclase 1 soluble subunit alpha 1)
- NTRK2 (neurotrophic receptor tyrosine kinase 2)
- OPA1 (OPA1 mitochondrial dynamin like GTPase)
- OPA3 (outer mitochondrial membrane lipid metabolism regulator OPA3)
- OTX2 (orthodenticle homeobox 2)
- PAX2 (paired box 2)
- POMGNT1 (protein O-linked mannose N-acetylglucosaminyltransferase 1 (beta 1,2-))
- POU4F2 (POU class 4 homeobox 2)
- PXDN (peroxidasin)
- RPL24 (ribosomal protein L24)
- SERPINF1 (serpin family F member 1)
- SLC1A1 (solute carrier family 1 member 1)
- SLC1A3 (solute carrier family 1 member 3)
- SMOC1 (SPARC related modular calcium binding 1)
- SOD1 (superoxide dismutase 1)
- TRIM2 (tripartite motif containing 2)
